Decreased Grip Strength (MP:0010053)
Mus musculus, Enrichr library KOMP2 Mouse Phenotypes 2022

Set type: genes associated with a phenotype
Resource: https://www.mousephenotype.org/

Genes (347):
Aak1, Aasdhppt, Abca2, Abcd3, Ablim2, Ackr3, Acod1, Acot2, Acy1, Adamtsl4, Adipor2, Aff3, Ak3, Alad, Alg11, Anapc5, Ank3, Ankrd10, Ankrd13a, Ankrd52, Ap2a1, Ap2b1, Ap4e1, Apmap, App,
Aqp1, Arcn1, Art1, Asb7, Aspa, Atp8b1, Atrn, Avpr1a, B3galt2, Baiap2l2, Bbs5, Bclaf1, Bcorl1, Bicd1, Bmpr1b, Brip1, Btbd9, C1qc, C1qtnf3, Cabp2, Cachd1, Cacna1b, Cadm1, Casq1, Cav1,
Ccdc107, Ccdc92, Cd2ap, Cdh11, Cdh13, Cdh9, Cdkn3, Cep350, Cgas, Chn1, Chst2, Chsy3, Clec3b, Clptm1l, Col16a1, Col1a2, Col6a2, Col6a3, Copb2, Coq3, Cox8a, Cpe, Crebzf, Creg2, Cs,
Csmd3, Ctdsp1, Cttnbp2nl, Cpn1, Cyp17a1, Cyp27b1, Dbn1, Dgkk, Dicer1, Dlg4, Dmd, Dnaja1, Dnajc5g, Dnase1l2, Dnd1, Dpf1, Dpf3, Drc7, Dtl, Dtnbp1, Duox2, Duoxa2, Dusp15, Dusp3, Dusp8,
Ect2, Eef1b2, Efcab6, Efna5, Eftud2, Eif5b, Elmod1, Elp6, Emilin2, Emx1, Entpd1, Epb41l1, Epb41l4a, Ercc4, Ergic1, Erich2, Evc2, Exoc3l2, Fam114a1, Fam222a, Fars2, Fbn2, Fbxo22, Fbxo36, Fbxo41,
Fbxo44, Fgf10, Fgf14, Fgf4, Fndc9, Foxk2, Frmd5, Frmpd1, Frrs1l, Fzd3, Galnt17, Gas7, Gatm, Gdf5, Ghrh, Gjd4, Gmfg, Gnb2, Golga5, Gpc4, Gpr152, Gpr153, Greb1, Gria2, Hars2,
Hcrt, Hdgfl3, Hectd3, Hmx3, Hsbp1l1, Htr1b, Htr1d, Htr3b, Idi1, Ift81, Ipo8, Iqch, Kcnc3, Kcnk16, Kctd10, Kdm1a, Klb, Klf4, Krit1, Krt25, Ky, Lats1, Lep, Lmod3, Lpar4,
Lrrc3, Lrrc4b, Lsm1, Luc7l3, Mapt, Marchf6, Med12l, Mettl18, Mib2, Mmp2, Mok, Mpdz, Mphosph10, Mprip, Mpz, Mrps5, Msantd1, Mtmr12, Muc3a, Mybphl, Mydgf, Myh1, Myo6, Myoz1, Nacc1,
Nav1, Ncf2, Ncs1, Ndrg1, Nectin4, Negr1, Neil2, Nek1, Nfya, Notum, Nrxn1, Nt5dc2, Oaz2, Otub1, P3h1, Padi1, Palmd, Parp1, Patl1, Pcdh9, Pcnx2, Pcyox1l, Pde4c, Pdp1, Phkb,
Phldb1, Pik3c3, Pip5k1c, Pla2g10, Plau, Plekha3, Plod1, Ppfibp2, Ppig, Ppip5k2, Ppp2r3a, Ppp2r5c, Prdm10, Prg4, Prkab1, Prkch, Prom2, Psd4, Pstpip2, Ptpra, Ptprd, Pus1, Rab11fip5, Rab5a, Rab6b,
Ramp1, Raver2, Rbfox3, Rbm6, Rbp1, Rere, Rmnd5b, Rnd3, Rnf10, Rnf135, Ropn1l, Rpain, Rrs1, Rwdd3, Rxrg, Scaper, Scarb2, Scgb1c1, Sdf2l1, Sec61a2, Serp2, Setd5, Sfswap, Sfxn1, Sh3d19,
Sh3gl2, Sh3tc1, Sipa1l1, Slc17a2, Slc25a42, Slc25a46, Slc27a6, Slc30a4, Slc38a10, Slurp1, Smarcd3, Spata7, Spock1, Spred1, Sprr1a, Spry4, Srpk3, Ssbp2, Ssh1, Sstr4, Ssx2ip, St6galnac3, Stag3, Stk35, Stx1a,
Syce1, Syce2, Syk, Syt8, Tacr3, Taf2, Tafa1, Tbcel, Tedc2, Tenm4, Tex2, Tex29, Thra, Timp2, Tiprl, Tle4, Tm2d3, Tmem131, Tmem138, Tmem240, Tmem45a, Tmem50b, Tnfaip1, Tnfrsf11b, Tnks,
Tnrc6b, Trappc9, Trdmt1, Trip13, Trmt10b, Ubash3a, Ube2a, Ube2b, Ush1c, Usp31, Usp40, Usp43, Wdfy1, Wdr24, Wdr37, Wdr41, Wdr47, Wdr81, Xpnpep3, Znfx1, Znhit1, Zscan12
